Set: central nervous system formation (GO:0021556)
Species: Drosophila melanogaster
Database: FlyEnrichr library GO Biological Process GeneRIF Predicted zscore
Set type: genes predicted for the term from their co-expression with genes already linked to it

Genes (22):
AGO1, aPKC, chm, chn, CtBP, Dlip3, elav, exd, fz, gogo, jing, Kdm5, MED24, nmo, Obp69a, Or92a, Pc, RhoGAPp190, Snmp1, Tk, Utx, wde
